Organism: Candida dubliniensis CD36
Source: Gene Ontology annotations
Aspect: biological process
Evidence codes: IEA electronic annotation

Genes annotated directly (2):
- CD36_34770 (uncharacterized protein): acts upstream of or within, IEA
- KAR3 (Kar3p): acts upstream of or within, IEA

Further genes annotated to more specific terms (2):
TUB4, NUF2

GO term: mitotic spindle elongation
The cell cycle process in which the distance is lengthened between poles of the mitotic spindle. Mitotic spindle elongation begins during mitotic prophase and ends during mitotic anaphase B.
Identifier: GO:0000022
Synonyms: spindle elongation during mitosis
Parent terms: is a spindle elongation; is a mitotic cell cycle process; part of mitotic sister chromatid segregation; part of mitotic spindle organization
Child terms with annotated genes: mitotic spindle midzone assembly (2); mitotic spindle formation (spindle phase one) (1)
